Transcription factor: ELK4 (ETS transcription factor ELK4)
Organism: Homo sapiens
Source: TFLink, small- and large-scale evidence (part 2 of 2)

Targets, continued:
HSPA1B, CCNL1, RHOT2, ZNF3, TARS2, ARID1A, CYB5R4, YARS1, VPS16, TMEM39A, PLRG1, CD44, TPMT, RABL6, PSTK, YTHDF3, BRIX1, C2orf92, TMCO6, FRYL, C22orf39, DNAI1, B3GALT4, N4BP2L2, CC2D1A,
H2AC20, HDHD2, CRACDL, ZNF598, KLF10, SNX12, MORN5, CNBD2, GDF15, NUP88, MCAT, GOSR1, SCYL3, TADA1, THOC5, CDC40, SERPINB1, ERGIC2, E2F7, ETFB, RFC3, SEC13, PPP1R7, CCT6B, DDX24,
WDR35, ZNF107, ADNP, NNMT, TMEM214, BCL2L12, CBX5, ZNF599, SRP54, TYW5, MCM10, CHKB, OSBPL9, HSPBP1, PSMG3, KDSR, CIAO2B, CAPNS1, PTRH1, ALG13, MAF1, RRP15, DPY19L3, MIMS1, TIMM8A,
RTKN, SIRT2, TAX1BP1, MGST2, GAPDH, TRMT112, TRIM2, RDH13, CCDC40, TSPAN31, AAR2, RPL22L1, PTPN1, GORAB, RMND1, NELFB, SEC61G, CA13, EPDR1, BBS10, TMEM69, POLR1G, FRMD6, COQ10B, IQCK,
SLC27A4, DNM2, EIF3F, PLXDC1, ARV1, RPS4X, GTPBP6, KLLN, MTF1, COX17, H2BC9, PPP2R3C, RPL23, LDAF1, DDX39A, TUSC3, ADAM17, SMIM10L1, NPL, NAIF1, SENP7, CHM, MROH1, TCEANC, UTP14A,
RARA, CTTNBP2NL, MCM5, GRN, GHRHR, MICOS10-NBL1, MASP2, PSMC3IP, ORMDL1, TMEM248, NDRG1, LRRC46, MAGOHB, EIF4A2, HAUS6, RFXANK, CD68, SP140L, AKAP17A, LOC645967, C2orf15, RNFT2, SSR4, B3GALT6, ZFP64,
DLST, CENPO, HPS6, CCDC107, TBCB, DHRS7B, EPPK1, ZGPAT, H2BC5, FASTKD2, NME6, BIVM-ERCC5, LPCAT4, MTX1, MRPL28, ANKS6, CFAP57, CEACAM19, PRKRIP1, SF3B6, ARID2, SPEN, APBA3, RBMX2, INF2,
ARID4A, PARL, HPS1, FAM24B, TTC21A, FAM168A, COASY, DTWD1, TUSC2, CEP164, TGOLN2, EDEM3, TIMM22, MYOF, NFAT5, CALM1, TSTD2, KIAA1191, ABI2, CD163L1, RPL6, DNLZ, MYL5, DYNC1I2, IPO4,
MTX2, FAM32A, MOB4, DAZAP2, OSMR, NDUFS7, COPZ1, SYAP1, GPR21, PTGES, CSNK1G2, PLSCR1, NIP7, LMNB2, TPT1, ZNF776, TM9SF4, ATAD2B, BMI1, FAM149B1, ARIH2, CEP290, MARK3, AP3S1, B9D1,
HMGB1, ABHD8, RTTN, ODAD4, CHMP4B, HGS, ST20, LPAR5, DNAJC2, SMUG1, RNF139, BICDL1, GLRX, RPS12, TPRKB, KNL1, MAP1S, HMG20B, ACO2, ZNF514, UTP11, HRH1, ICA1L, GALT, CERT1,
SIDT2, SCFD1, ZNF16, WDR45B, OPRL1, COPE, DEPP1, TMEM238, COPS9, UCHL5, ZCWPW2, SEH1L, RNF151, PARD6B, JUN, CEP170B, ZNF689, INTS14, NIPAL3, PPP1R35, VCP, CHEK2, CCDC24, CEP162, CYP2S1,
OMA1, MRPL46, SLIRP, SARS2, ZNF791, RPL31, TMED7, ZNF416, PISD, PNISR, ATP13A3, EP400, USP3, ITPKC, PSMA6, DDHD1, BANP, LAMTOR4, RAB18, ARL4A, BAZ2A, TOP3A, ZNF691, ARPC5L, TRIM66,
KIF2C, GFI1B, CDK5RAP2, FAM110C, CPT2, NAPA, MTX3, HES1, MBD3L1, CCNA2, XRCC1, VWA5A, AGO3, PIP4K2B, FBXO48, SLC25A53, RBM22, DALRD3, ACBD3, PIK3C3, ETFA, ARHGDIA, SMPD1, RRP8, FIS1,
IMP3, OSTC, TDRD3, ABCB7, ALPK1, PRDM4, TMX3, SLC2A6, TUFM, TMEM68, MTRES1, TRIM23, ZNF419, DENND3, RER1, PDF, CHFR, XIAP, NUP160, CLDND2, ARPC4, PSMD8, LYPLA1, NOP9, RAB7A,
MYL6B, RRP9, LRRC27, GNA13, RALGPS1, H2BC12, PLAA, ALKBH5, ZNF584, DIAPH1, ENTPD7, TMEM105, AHCY, CLEC16A, NEDD8, RPS18, LCNL1, TTPAL, AP3D1, IFT70B, UBE3D, PPP4C, ACACA, GADD45A, ELP5,
CCDC82, MICOS13, DVL2, CARD10, CCNB1IP1, ZC3H3, PRKCH, ZNF558, MDM4, FAM120B, CCDC121, SSR3, ZNF460, ARCN1, CTDNEP1, HS1BP3, ATP5PF, RUVBL1, CD164, RFC2, DDA1, NDUFAF3, NHERF2, MAP1LC3B, INO80,
M6PR, APC, NKIRAS2, H1-4, GABPB1, NAA60, SCML1, CHAMP1, PPP2R5E, COA1, RPL13, TJP2, ANAPC7, RIN1, USB1, SLBP, ERCC6L2, GCAT, ZNF430, EIF2B5, NSL1, PRSS21, WASHC2C, SIRT5, IQANK1,
RNASEK, CUTA, LMBRD2, ZNF500, MTMR9, CCDC174, WDR38, VKORC1, SLC67A2, ZNF473, GARIN5A, UBAP2L, FAM8A1, HSPH1, CANT1, ASCC2, DLGAP5, PPME1, WIPI2, RP2, RPS2, RPL36AL, TRMT10C, ABL1, SNX14,
NRG2, XTBD1, NT5C, PIGT, DPH6, SMC2, ACAA2, KCTD10, CCDC9, C11orf65, SMU1, FNBP4, GTF3C6, SLC48A1, GPN2, GGNBP2, RAP2A, PDE4D, H2BC21, SHOC2, FHIP1B, WARS1, LEMD3, SLC9B1, TPR,
MARS1, DPH7, TMEM101, RPS6KA3, CYP20A1, CCT6A, AKT2, MEAF6, MYD88, TMSB4X, C21orf58, ATP13A1, RUVBL2, MNAT1, ATP13A4, COQ10A, SECISBP2, TRAPPC13, RNF40, MCTS1, SRGAP1, EEF2, SLC25A24, ATR, TTC4,
RBM45, TRIM11, ADHFE1, POLDIP3, ZFYVE27, SLC4A1AP, TMEM67, SIRT6, COMMD8, ANKRD23, STRAP, SLC20A2, SNX5, LYPD5, XPC, CDC26, ECHDC1, POLK, ZNF215, ZBTB34, BZW1, USP19, TOR1B, STOML2, MORC2,
ZNF84, DZANK1, TSPAN12, ADPRHL1, MARCHF5, ATG7, FKBP3, NPR1, NR2F2, NADK, TATDN3, MAPKAP1, KIAA2013, BORCS7, SDR16C5, MYH9, CCNDBP1, DLX4, ATP6V1E2, ERI1, PCGF2, ADIPOR2, ERICH1, MDH2, RPL7A,
LEPROTL1, ARK2N, ESCO2, DDX19A, DNAJB4, MAL2, TNIP2, SETD5, ZNF184, PAAT, CFAP251, LYSMD3, HIGD2A, THAP4, RPLP0, C21orf91, PRMT6, ATP5MF, TAF2, ARHGAP26, TAF6L, ZNF197, GAPVD1, SUPT5H, DEPDC5,
ABI1, RPF2, USP49, ADGRG1, JMJD6, ARHGEF2, POLDIP2, MRPS18A, MCMBP, MPLKIP, WDR55, SSNA1, NAGLU, SH2B1, DET1, WNT10B, SLC39A9, RPL15, PRMT3, FASTKD1, MLF2, GRK5, BAG6, NOC2L, TMPRSS3,
CCZ1B, ZDHHC6, PTPN11, NAXE, SLC2A3, VPS4B, TOB2, TMEM42, SDHAF3, EOGT, ATIC, CBR4, RFESD, APTX, USP7, TSNAXIP1, PROCR, UBOX5, WDPCP, ROMO1, ZSCAN9, ZC3H18, YY1AP1, PAF1, TNFRSF10A,
EIF3A, ADAM10, GOLPH3, PKP2, HADHA, HYPK, DPY19L1, ZNF232, TRAF7, LRRC45, ZNF780A, EFCAB14, TFF1, RNH1, LENG1, MAST2, CSNK1G1, PYROXD1, FMC1, RSL1D1, ANKRD18A, VWA5B2, METTL6, RAD9A, PNKP,
PC, HELB, NAB2, TMED1, RPSA, VPS37C, NINJ2, THG1L, STYXL1, FKBP14, ANKS1A, SLC35H1, SLC50A1, NFKBID, CFAP36, ANKRD16, BUB3, ZSCAN22, SYF2, AVL9, RAD17, TMEM186, FBXO38, MRPL52, FRS2,
DDB1, DDX47, DNAJC17, UPF1, MORN1, RINL, ENPP3, UPF3A, TOLLIP, CHURC1, RBM12, SLC22A4, CLPTM1L, TPRN, JTB, N4BP2, LMNA, SF3A3, HNRNPUL2, SMCR8, XPNPEP3, NDUFAF7, OSGEP, TBC1D9, AP3S2,
BLOC1S5-TXNDC5, BUD31, PNPLA1, CARD8, MELK, POC1A, SP2, HAUS8, ERCC5, C19orf33, CUL2, CHMP4A, AJUBA, ANKUB1, SNX24, POFUT2, COX7A2L, DMTF1, PLAGL2, ZKSCAN3, RBAK, PMPCB, HARS1, CDK16, MRPL48,
GET3, ARF3, CHD8, YJU2B, SEMA3B, RALA, TOMM5, GTSE1, EIF1B, SPNS1, ELF2, SCAMP4, CLNS1A, ZNF593, USP27X, CDC27, SYT11, GRK4, FNDC8, ZNF33A, TMEM230, SMIM19, DCAF6, ZNF319, PRR11,
GALNS, ICAM5, ERC1, CREB3, TAF7, EAPP, ZNF821, CEP350, UBE2T, TUT7, ADIPOR1, KIF2A, ZNF830, ARL14EP, SNAP47, SAR1A, LMAN2, HOMER3, ARRDC2, TWF1, ZNF217, BLTP1, FANCD2, PPP1R37, TSPAN10,
ABCA3, SNRPD3, SCAND3, BLOC1S4, ZFC3H1, CEP89, CDCA8, PPIL4, TFAP4, WDHD1, ZNF446, ANGEL1, FAAP24, RAD23A, DNAAF5, CCP110, ZNF566, NUP155, COPG1, STN1, CFAP119, MEMO1, SPATA17, EP400P1, MIGA1,
NOL3, SSR1, BRCA1, PIGH, KRABD2, ST6GALNAC1, UBA6, SELENOH, PSEN1, UBE2J2, PIGN, ZBED6, AKIRIN2, TEDC1, GNL2, TYMP, CKS2, AIRIM, SLC61A1, PRCP, ABCC3, ETFDH, CDC14B, SNRPB2, RFX5,
PIP5KL1, LARP7, RNF121, SDHB, VIPAS39, TMEM242, EEF1E1, ZKSCAN1, MYBL1, ODR4, UTP15, RNF224, UBN2, GPANK1, RSPH3, IFT70A, POLR2L, PCF11, TPK1, LRMDA, CORO1C, EHMT1, ZNF597, PTPRF, BRME1,
TAB1, PPEF1, PIBF1, MED11, SMIM8, COMMD6, FBH1, ZNF575, ZER1, TARS1, TRIM46, STEEP1, TMEM63B, PRRT1, FBXW2, TMEM87A, ZC3H7A, PANK1, FPGT, KRR1, QSER1, SLC38A12, VPS52, RPL21, GTF3C4,
COPS3, RFNG, LDLR, CCR4, SLC5A5, FRS3, NDUFV3, CREBZF, RB1, AIP, PRIM2, NME7, BSCL2, SMTN, EGR4, NUP50, CEP76, MAZ, LPXN, MIB2, ZSWIM7, IFT140, CLPP, ANKRD17, NCOA2,
OSBPL5, GRK6, MEIG1, FGFR1OP2, TIMM50, DDX1, PCBP1, TOMM6, DEPDC1B, FOXK2, ZBTB49, HLA-DMA, CCDC124, ANKRD42, RAB34, CCT5, RAI14, RAB3GAP2, FOLR3, ZMAT5, RANGRF, MTCH1, CHKA, C6orf62, TSR3,
DDX18, NACA, MAP3K6, RBM34, BRWD1, LAMC1, PPP6R1, SMARCAD1, FERRY3, GSTK1, FCF1, MRPS10, PGM2, DIP2B, SAYSD1, SLC35A5, LRRC58, ETFBKMT, CTNNBIP1, TFE3, LETMD1, DLG1, ICAM3, IL17RC, LSM8,
RIC8A, ANAPC2, TRIM39, ARHGAP22, ETV3, VMA22, MRPL24, TSPAN6, DOP1A, EXOC2, TBC1D19, SPSB1, POLA2, SLC16A3, STOML1, MCM8, NUBP2, ANTXR1, HIGD2B, TRAPPC6A, BLOC1S5, SLC7A6, CNDP2, CGGBP1, ELP1,
ZBTB21, HSBP1, ITK, NME3, GEN1, EXOSC1, NSUN5, TMEM41A, ZNF510, VCF1, CHAC1, EXOC6B, PCYT2, MZT1, TSLIG1, PLEKHA8, DCLRE1B, ID2, SPACA5, ZNF622, CPEB4, TMEM223, ETV5, NOPCHAP1, PPM1D,
FLAD1, SSRP1, SMAD7, CREB3L4, DNAJC1, EIF5A, REG4, H3C1, TTC39B, PTTG1IP, NUP214, THTPA, UVRAG, DTD1, DCUN1D3, ZDHHC12, KRT17, ZNF787, NUDT7, ALG5, PRAF2, ARAF, ST13, ZDHHC5, WDFY2,
SPINK13, EPOR, ERBB2, LHPP, EIF3B, KIF4A, NUDT5, MAK16, GNL1, SF1, TMEM62, FBXO36, TMEM184A, ARMC7, MAP3K8, TBX3, ACOT8, AMDHD1, PUS1, BECN1, GCN1, REEP3, CEP95, RWDD1, CLCC1,
EXOSC3, MICOS10, DDX59, RPL3, LTAP1, ZNF594, ITPR1, TRAPPC8, KXD1, SLC52A2, NUP210, SUV39H2, SFR1, GEMIN8, MIPEP, COMMD10, STARD3, RMI2, MAP3K13, IRF2BPL, OFD1, TMEM187, ELP6, DDX49, PSMD12,
MTF2, SPSB2, BTD, MYO19, PATJ, USP8, EIF4E2, ZSWIM4, DIO2, DHX40, RABGAP1, PLAU, FBXO22, LAMTOR3, FAM234A, SHOC1, USP1, UNC45A, ARPC5, PRSS27, ANXA4, CMC2, ZNF74, HNRNPR, TACO1,
TMEM14A, TCTN3, CAPZB, ZNF10, RIOK1, FKBP8, TEF, MED19, RACK1, KLHL9, ZNF707, MDC1, TTI2, YRDC, CSNK2B, RBM39, TSC2, SACK1G, QNG1, QRICH1, EXOC3, DERL2, SLC25A14, SLC39A6, B3GAT3,
INTS6, ARHGEF17, EPN1, NPLOC4, RGS9, CAPZA2, NUP188, SIRT4, PPIG, HSPA9, HSPB6, NEU3, ZDHHC7, ETS2, CAPRIN2, PHF23, PIK3R4, NME1, ZNF384, TRIP11, SETD3, BCAR3, PUM2, ZC3H11A, SEC14L5,
C6orf89, ITCH, SLC25A3, PDSS1, WDR24, SAE1, NOAZFP, BORCS8, ZNF586, PIGP, SDHC, TRIM21, USE1, GBF1, COQ7, DYNLT2, RALGAPA1, IKZF4, ACADVL, ENOX2, TMEM216, EFTUD2, ANAPC13, NUTF2, NUDCD2,
PDLIM5, NSUN2, SFXN4, ZNF182, MKS1, FOXRED1, OARD1, HID1, RPGR, UBIAD1, WDR48, LYPLA2, ARFIP1, ZSCAN26, RIPK2, PRR14L, RAD51, SLC26A11, NUDT22, ZMYM6, ABHD14B, ZNF808, SPATA1, PRPF3, PSME4,
PEF1, ROCK2, TNIP1, MFSD12, ZCCHC7, TCEA2, GLT8D1, LRSAM1, MUTYH, UBXN2B, BMS1, MSMP, TIMM8B, SLC25A40, SLC35E1, POLR2M, ATXN1, KIAA0586, H2BC17, ZNF688, DHX36, COA8, DNAJA3, GHDC, NOP14,
NMNAT1, SAP30BP, ZFPL1, AIMP1, RABGAP1L, RIC8B, NARF, LSM5, ZNF668, WDR81, EHD4, IFI27L1, KIF11, SUCLG1, TSC22D4, CDC37L1, EXOC3L1, ZNF133, OGFOD1, EMC4, ZCCHC8, OS9, PTPN18, SMARCC1, AP2M1,
ABHD17B, SHARPIN, TRIM37, C10orf143, UCK2, ATP11C, TBCE, NOTCH1, RHOBTB3, ANKHD1, SAMD4B, YIPF1, CHPF2, SMG8, ALG14, DHX16, PHF20, GOLGA3, UCK1, ZNF628, NOP10, NT5C3A, ATP6V0C, CFAP61, LRRC24,
KATNIP, CFAP68, LRRC59, SYT5, RPLP2, SLC25A19, VASP, RBM47, SP3, EFCAB6, SLC35B3, COX7A2, ATP5F1E, ZNF410, ZSCAN31, ZEB1, RAB14, IREB2, ZNF324B, MISFA, NDUFC1, POLR3GL, PKIB, HNRNPC, DGKH,
BCL7B, MTRF1L, STT3A, SUMF1, STK40, ADAT2, STARD10, ARHGEF7, EIF3H, SNRPC, BCAP29, UQCC1, DAB1, AHSA2P, STAT2, MMUT, CHKB-CPT1B, HDGF, SPRYD3, RPS10, LUC7L, ACYP1, NTHL1, WWP2, WDR70,
RTF1, ZNF517, PGS1, DHRS12, FSAF1, YIPF4, DHX8, GYS1, ARAP1, ZNF674, TMEM116, MARK4, LSR, KRT27, WDR45, ZNF239, RPGRIP1L, ELK4, HSP90AA1, PTPRM, DIAPH3, GTF2B, AIFM1, SPANXB1, CAPZA1,
SNTB2, IVNS1ABP, SNAP23, PEX3, MYO1B, ERLEC1, SMAP2, RAPH1, ZNF669, ZBTB33, MAPK7, ZNF223, CDKN2A, GADD45GIP1, CNOT8, ASPM, CAPRIN1, ABCA10, EIF3J, RABGGTB, THBS3, TMEM38A, GOLGA1, ZFHX3, ZNF839,
TMEM167B, LAPTM4A, BBS4, ZFX, TM9SF2, MRPS18B, TNFRSF10D, CDKL3, ZNF816, EDC3, GRAMD2B, TFG, CFAP298, NEK8, FBXL18, DNAAF10, GABPA, SPCS3, SPIN1, DPAGT1, DCTN4, DCTPP1, ITGA7, CYRIB, ATP5F1D,
SEC22C, CCNE1, BAZ1B, SYPL1, ASF1B, GDF9, MLST8, MBD2, AUNIP, PCLAF, GTF2H3, NUTM1, CUL4A, PARPBP, SRGAP3, SEC22B, TIAL1, RPL5, PCYT1A, IMP4, RASAL2, LSG1, PRUNE1, RPA2, LAMTOR2,
ARHGEF37, CENPK, MYO10, FBXL19, LRRC41, USF3, TMEM205, NDUFA11, MTMR4, SLC5A6, CAST, CEP44, BRMS1, BAG5, TPD52L2, CSTPP1, STK16, TECPR2, ZSCAN16, ATP5PD, TRAPPC14, ZWINT, SUPT20H, SRRM2, LRWD1,
TEAD3, TMEM267, UBR2, ITFG2, ZNF280D, CCR2, SCAF1, DCLK1, TOMM20, CDC45, DNAJC25, AFG2B, GARS1, WDR44, CPSF4, ZBTB35, PTGES2, PLPP6, CEP55, IL15, ELOF1, NUP42, SIN3A, YJU2, SP1,
CUL7, LRRC28, EARS2, CELF1, METAP2, PITPNM1, SNX3, LAMA4, IGDCC4, RPS13, MRPL27, TNFRSF10B, TTC32, SNUPN, THEM4, DNAJC16, HNRNPA3, ODF2L, WDR33, TRPC4AP, PHKA2, PRDX3, PAQR4, PROKR1, LTO1,
SP110, STX12, POLR1C, ACTR6, PSMD14, HOOK2, ABHD18, NDUFA2, RPRD1B, NDUFS3, MSANTD3, RAD23B, ZNF81, NR4A1, ATG4A, SENP2, CERS5, ZNF547, ZNF580, COMMD1, F12, TUBA1C, FZD7, GOLGA7, STON2,
F8, LANCL2, SMC3, EIF6, ESYT3, HPF1, TGFA, ANTKMT, SPTLC1, VCPKMT, GNAI3, APEH, TRMT2A, CYB5D2, MRPS31, POLD4, SMIM13, DMKN, ASIC1, FAM89B, PGLYRP2, ZNF222, SDHAF1, TXNDC9, FBXL12,
TRAPPC12, EYA3, SPRED1, MINDY3, CTTN, CYP46A1, GSKIP, DHX32, PPP1R16A, CENPX, DUSP11, PARP2, PLEKHB2, SLC38A1, CD2BP2, COQ8A, MRPL47, NKAPD1, ZNF227, SHC1, SFSWAP, COL4A4, LGR4, MCU, TULP2,
MCUR1, GOLM2, SNAPC5, TPRA1, NTMT1, MAT2A, UPF2, PSMB5, ZNF169, ELP2, CLPB, TTC23, SEC16B, ZNF865, ATP5MC2, FBXO8, RAMAC, DDX46, UXT, TMEM94, YPEL3, BAG4, CLUH, RPRD1A, DDX60,
NXF1, CPEB3, EIF3G, UBR4, TP53BP1, FAM120AOS, TAF9, TMEM33, TNPO1, RPS3A, NOCT, RHOC, RBM3, PTK6, RECQL, RPS6, PPP4R3A, PI4KB, BRCC3, GSTCD, ZPR1, PSMC5, HMBOX1, MADD, BEST3,
SET, METTL26, CDC42SE1, GATB, MMP15, PAK1IP1, TMBIM4, TAF5L, SYNGR4, RCC1, IL5RA, WDR75, GCDH, RUBCN, MRPL30, UBE2M, NAGK, GORASP2, CEP20, NOL10, FBXO5, ZNF629, AP4E1, TBC1D12, ASXL1,
CENPH, MED10, B2M, ARL15, TTC39A, SART3, UEVLD, BAG3, NPAT, PSME3IP1, DYNLT1, FARSA, AFG3L2, CRNKL1, HSPA1L, TMEM106C, EEF1B2, FZD4, VAV2, BLOC1S2, C22orf46P, METTL2B, DNAL1, ZW10, C1orf232,
PIK3R2, SLPI, PSMC2, TATDN2, KANSL3, NOL11, TRIM15, MCM7, MARCHF8, PRELID1, KIAA1958, ZBTB9, APOM, PRORP, TSNAX, SLC25A5, RHBDD2, GRAMD1B, HSD17B8, CIAO1, ZNF425, IL23A, PET117, DCPH1, BIRC2,
FAM76B, SPHK2, THAP10, TXNDC12, PSMD11, IMPA1, TRMT10A, GMEB2, DDX31, ZCCHC9, C19orf48P, PPP1R9B, FAM219A, GABPB2, IMPDH2, PCNP, LY6E, CCDC61, DCAF1, NEK4, DYNLRB1, ZNF684, NRG4, LASP1, ELL,
ATP5MF-PTCD1, CDKN2AIP, WDR46, NEURL2, MICB, PHACTR4, AIMP2, PPM1G, EOLA2, SKA2, PTRH2, TOP1MT, DPP9, L2HGDH, LRFN3, ARID1B, TOR1A, IRF3, SOCS5, DNAAF8, TRIM69, SIM2, LTBP3, ADAM15, MIF4GD,
TLCD3B, OSBPL2, NUDT4, C17orf100, TOP6BL, ST3GAL1, IER3, RSPRY1, MAN2A2, LARS2, RGS10, ZFAT, TTC21B, CES2, SUPT7L, SETX, INTS4, KCTD11, RPS19, EBNA1BP2, TUBGCP6, TP53, MRTFA, PCDH12, BMPR1A,
USP34, PLOD2, TXNRD1, TACC3, PEMT, RPS26, NPC1, PFKFB1, SLC30A9, SBK1, MRPL10, NUDT12, BTBD19, GOLPH3L, DDX3X, ZBTB26, RABGGTA, ALCAM, RALGAPB, KMT2B, VPS25, C15orf40, ZNF268, BLTP3A, TMEM120A,
GNS, PCED1B, NMT1, FAM117B, AGBL5, GGA1, APEX1, TMEM129, H6PD, ANAPC11, BICRA, NDC80, CIPC, RUSC2, RFC1, ARFIP2, C8orf44, JRKL, FOXN2, VSIR, APOO, GIN1, KCNK1, C16orf46, GRPR,
ATE1, CCDC59, RAD50, H3-3A, FANCI, YES1, RRS1, ZNF44, LRRC3, NT5DC3, SH2D5, SETD9, ATG13, NAT10, COPS7B, RPL7L1, SLC35A2, RBM6, PAXBP1, SLC49A4, CISD2, NF1, SLTM, AP5M1, SOCS7,
HIBCH, EXT1, WHR1, EMG1, CYCS, POU2F1, RAB4B, PARN, C8orf58, CNTROB, S100A6, NNT, H2BC4, RLF, MRPS7, TFCP2, GCSH, ALKBH2, POP5, GINS4, RPL28, C1orf74, ITGB2, KAT5, ZNF304,
AP1M1, DCP1B, TMEM115, TFAM, ARMH4, ASNS, WDR43, H2AC21, COQ3, RPN2, GGA3, PTRHD1, PIGL, KDM4D, USP4, VPS36, CD320, DCP2, UQCR10, CLTA, PSKH1, HUWE1, MRPL34, PKIG, TLX3,
ZNF41, PRR12, TXLNA, UBALD1, HECTD1, BKGD, PPP2R5C, NDUFC2-KCTD14, EPB41L5, RANGAP1, TMED8, RPP14, DCTN3, POLE, AP1S2, TCOF1, ABLIM1, PLD3, TIGAR, CREB1, NDUFC2, GXYLT1, ZDHHC14, RSRP1, PIERCE2,
CYBC1, NDUFA8, H2AC11, KLF16, BMAL1, LAS1L, KIF3B, DIS3L, AIM2, ANXA2R, UVSSA, RPL37A, BBS1, PXT1, RSBN1, ANKRD11, NCSTN, SKIC8, ESCO1, SLC6A6, PDPK1, ATP11A, FCSK, ABRAXAS2, PDE4B,
TBC1D25, RRAS, ELAC1, ZNF420, PNO1, GLE1, NR1H3, PIH1D1, ZFAND4, ATAD1, KIF18A, RPS7, SNX30, SF3A1, TCEA1, MED14, SNAPC4, TTLL12, NDUFS4, VMAC, ZFYVE19, ZCWPW1, TOMM22, ACOT11, SLC30A6,
EXTL3, SBNO1, DHX33, UBL7, ARG2, INO80B, DARS2, C5orf22, CHP1, XRN2, ZNF770, RNF14, ATP6V1E1, KYAT1, OVCA2, NUDT2, ACTN3, MLLT6, MYADM, C8orf33, LRBA, TFAP2A, RARS2, DHDDS, CHD1,
NIPA2, SRPRA, CSTF2T, ZFP91, WRAP53, WDR27, CYP11A1, LRRC36, KRIT1, DXO, ACTB, CLDN18, C1QBP, INTS5, ANKRD37, INAFM1, ACTR10, KCNAB2, LMO7, TDRKH, CFAP210, TNS2, FMO4, BCAT2, PAXX,
ABCD4, PIGU, PEX16, ZNF286A, ATP6V1G2, SLC1A5, MTFR1L, HSPA14, RINT1, PACS2, NBAS, SCRN3, GDAP1, VPS53, ATF6, TRIM33, BUD13, NUCB2, PANK3, TSR2, POLE3, TMEM256-PLSCR3, MROH8, RHOQ, PI4KA,
LRP3, AP2B1, NDUFAF1, EPGN, PMEPA1, SEPTIN10, RIOK2, MTBP, SYMPK, FADS1, BTAF1, KIF14, RAB5IF, BZW2, TGFBI, CPLANE2, GPSM3, PJA2, CCDC38, GMIP, C2CD3, TRMT44, PDCD2, PTPN14, IPO13,
ACTG1, MTG2, CCDC88A, ZNF524, DUS2, SEPTIN9, BTK, ZNF490, GTPBP4, RBKS, NASP, SLX4, TIMM29, SLC39A13, FAAP100, DBNL, LIPT1, ZNF174, MFAP3, ABCA7, BORCS5, MAT2B, AHNAK2, CENPT, WFDC3,
STK36, SPOPL, TBL1X, MRPL51, DHX34, SREK1IP1, GNB1L, DIDO1, HSPB1, CFAP52, DCAF16, RTKN2, SLC16A13, SGPP1, CFAP96, RHEBL1, BEGAIN, CEBPZOS, KIAA0319L, CDC42EP4, PLOD3, TYK2, SUPT3H, USP43, ZC3H15,
POU2F3, NHLRC3, B3GALNT2, REXO5, NCAPG, UCKL1, RTL10, LOC441493, TDP1, PSMB3, TMEM175, PCGF1, DAP3, BIRC6, TGDS, TUBAL3, ABCF1, LRRC49, SON, ELMOD2, SENP1, HM13, ZNF77, STXBP1, PEX6,
KATNA1, EEPD1, C5orf63, MAPK3, NSFL1C, ALYREF, CDCA5, ADCK5, EGR3, SLC25A10, PCSK7, PPIP5K2, VAPA, DNAJC19, MBD6, APLF, ZNF780B, ZNF394, WIPF2, KHDC1, MTNAP1, F2, RPAP1, R3HCC1L, EIF4G1,
ZNF670-ZNF695, HMGN2, COX7B, CCDC34, MZB1, RNF123, SHKBP1, KCTD13, SUDS3, NUDT8, WDR87, ZFP62, DPH3, UBE3B, FAAP20, MAP2K1, ANKIB1, C8orf74, PIM3, BABAM1, NOXA1, SS18, RSRC1, MBD1, ZZEF1,
MLX, ZNF548, KRABD4, FBXO45, VMA12, TOE1, C2orf68, GPX4, VPS11, MCM4, ALG9, TMUB2, DRC9, MT-CYB, MPC2, C1RL, UMPS, FBXO33, PAPOLA, ZNF280A, CCDC134, PLEKHJ1, PGAM5, RRN3, PATL2,
ALG2, COXFA4, AKR1B1, ATP6V1G1, THAP6, UBE2N, CFAP418, RAB1B, NDEL1, SLC2A4, REXO4, SERPINB5, RDX, LRP2BP, TUT1, ARHGEF1, BIVM, IFI16, MINDY2, RNF4, INCENP, ZNF101, CD37, POLR3A, E2F3,
STIP1, MCM6, EMC6, DUSP12, CCNQ, IL17RA, RNF113A, NFE2L1, FBRS, ZFP36, PHB2, CD59, GPR155, PNPLA6, PYCR2, RLIG1, RWDD2A, HIVEP1, SERINC3, RNMT, ISCU, CCNB3, C1orf216, CEP128, WASHC4,
ZFP91-CNTF, PER2, ZNF317, WDR82, DHX57, LIPH, PIMREG, MXD3, NEK6, CWF19L2, USP54, METTL9, TAF3, RACGAP1, CDK19, TK2, TM9SF3, LAMP1, ZNF75A, WDR31, AIFM2, SELENOT, VPS29, POMP, ULK3,
RFWD3, FANCC, MCEE, OGT, RPL7, MKRN2, CCNT2, RETREG3, ZNF654, PDZD11, GNPDA2, FHL2, GPR137, ARID4B, TERF2IP, TRIP12, CDKAL1, NLK, FASTKD5, S100A13, WWTR1, DYNC2LI1, ULBP1, CSTF3, MRPS11,
HEATR5B, HIRA, DNAAF4, STAT6, CHRNB1, ETF1, YIPF2, FAU, TPX2, UBE2D3, METTL25B, SARS1, SCGB2B2, OPHN1, TTC14, GAR1, HTATSF1, RAB3A, YWHAB, CENPL, GMFB, POLR2I, BORCS7-ASMT, TYW2, NUDT17,
CSKMT, FAM117A, CYB561D1, GMPS, GPS1, NOP16, KIAA1143, CPSF7, NDUFA13, BEST2, RPS27L, RABEP2, DHX37, PRKAA1, RGL1, CCDC125, ZNF397, SUGCT, MFSD1, ZNF609, ZFAND1, CRLF3, MYO18A, DENND6A, ZNF254,
ZNF408, SDSL, SAR1B, FAM168B, METTL15, ODC1, E2F4, CCDC57, TRIP13, MRPL58, KLHL25, DYNLT2B, IMMT, NRM, ADGRG3, C1orf50, VPS8, MST1R, SLC39A3, KLHL20, ITGB1, TMC6, SURF2, DNAJB9, ZNF234,
THRAP3, ZBTB37, ARMCX5, ZNF576, ADGRE2, MEIS1, MIDN, INVS, TERF2, CEP63, ARL2-SNX15, CNIH3, MED18, VPS18, MUL1, LOX, FLVCR1, ATP6AP1L, MACROD1, FBXL5, CEP126, ERAP1, RGP1, NFKBIE, BATF2,
AGPAT1, ST7L, RNF41, AP1AR, SRSF3, FAM50B, ZFYVE16, MROH6, PCBP2, EIF2B1, H2AC6, GOLGB1, DENND4A, ODF2, DCAF12, FBL, DDOST, MKLN1, TLE3, PDE3A, KANSL2, CPSF1, BPHL, TMEM140, SLC35E3,
CD55, SLC35F6, NREP, JRK, OCIAD1, DCTN5, PPM1B, ALG3, DHX38, TAGLN, SPTAN1, GSE1, EIF3L, NGLY1, EIF5B, SCAMP2, TRAPPC1, UGGT2, CNOT2, ING4, CAMKMT, SLC16A6, WDR3, DZIP3, LPP,
RAB5A, DIS3L2, PPP1CA, MED7, GPRC5C, INTS2, UBE2Q1, TEPSIN, ILF3, CCDC28A-AS1, YIPF3, MAPRE2, FAF1, SMIM26, PDCD6IP, WDR54, XPOT, PLEKHM3, MKRN1, SAMD9, N4BP3, ABHD2, CXorf38, BLCAP, ARL5B,
WBP2, NIT1, LRRC61, PTCD1, CINP, OTUD6B, CHD2, CDK11B, CNOT12, MDM2, CFAP20, USP33, TPM4, ATP23, HAUS2, MKI67, PMS2, ALDH7A1, DPM1, MYZAP, SND1, TIMELESS, CHMP4C, RPS6KB1, RNFT1,
INTS13, DNAJA1, DDIT3, LRRIQ3, JMJD4, FAM151B, ARHGEF18, CPAP, ZNF354A, CNIH1, SERP1, ALOX12B, GMEB1, EAF1, PIP4K2C, C1orf52, CYTH2, CFAP43, RBM8A, GUCD1, TYSND1, KCNB1, PRADC1, KIAA0825, TRIM44,
UFSP2, BLM, ABCD1, TLE4, ATF4, LIFR, DDX21, DYNLL1, TAF11, MRPL1, MAPKAPK5, SEPHS1, SEZ6L2, MAP4K2, TCF7, IFT88, DPP8, DDX39B, VPS13B, CDK2AP2, C1orf122, AAK1, NDUFB3, EGR2, TMED10,
CATSPER1, CDK17, PPIA, NAA50, AXDND1, CFDP1, RNF38, LRIF1, TMEM170A, MGAT1, SETDB1, CFAP410, ABHD13, ELAVL1, MED4, NFE2L2, CLHC1, DICER1, UCP2, MCPH1, UBE2E1, BICRAL, SAAL1, EXOSC5, SSBP4,
BACE1, TSEN15, RANBP1, TRIP10, TRIM16, CSNK1E, MTERF1, LRRC23, RELA, RILPL2, DIS3, TLNRD1, NDUFAF4, ITGAE, FIG4, TEC, ZNF235, TMEM9B, FDXACB1, ANKS3, GVQW3, UGP2, NDUFAF5, MYL12B, GOLGA8B,
ATP5PB, PRMT7, UNK, P3H2, ULK4, IQGAP1, PIGC, SYS1, GRPEL2, YIPF5, ANKRD54, RAD52, MYO9B, LRFN4, C12orf57, BOLA1, FBXO34, UQCC4, AAMP, PRDM10, C12orf60, RPS6KB2, SURF1, TINF2, PGAP4,
SLC25A38, MAN1A2, EIF4EBP2, TBC1D10B, GDF5, TEP1, ARRDC1, NPAS2, DNAI7, UTP18, GDAP2, SDF2, GTF2A2, MAGED1, GSS, KLHL28, BRD9, PSRC1, C8orf82, DSCC1, SNAPC2, NT5DC2, VPS37B, EXOC8, SLC20A1,
TNFAIP8, FZR1, YIF1A, SLC25A46, C7orf25, PIGBOS1, AARSD1, GOLGA4, ITPA, BST2, MED13, GPATCH8, CHMP7, PRRT2, TIGD7, TMEM232, LONRF3, BMP2K, RNF181, FSIP1, LXN, MPHOSPH10, ALG1, TXNL4B, LHFPL5,
AK2, UBR5, INSYN2B, SIPA1L3, NKTR, RMP64, ITGB8, TFB2M, DNHD1, SURF6, MARK2, SRBD1, NIPA1, SOWAHC, PHF5A, ECD, OTUB1, APBB3, PSMC1, NXT2, KRT18, MFN2, INO80B-WBP1, SMC4, SMARCAL1,
RAD51C, VCL, GPAA1, LDHA, BRF1, TVP23B, UBE2V2, PPP1R15B, CHERP, ARL16, KAT6A, LOC730098, ATRAID, ANKRD13C, RUSC1, ANKRD13D, ZNF79, DCBLD1, C3orf38, EPM2AIP1, UQCC5, ZNF121, SPATA33, YME1L1, EMC10,
SLC7A7, SLC25A25, GNL3L, RIMKLB, MTHFD2L, MRPL20, GBP2, SF3B2, ZMPSTE24, LARS1, RBBP7, BRI3, MBIP, DCP1A, TNKS2, RPL13A, POP4, VARS2, LPCAT1, ENDOV, METTL23, ZBED3, KCTD20, PIGG, CASKIN2,
POLQ, CNNM3, NMRAL1, ATP6V1H, DPCD, MFN1, TAB3, COX16, ZC2HC1C, IARS1, BRF2, DCAF15, PRR13, WDR90, NCKAP1, NSG2, HK2, ZNF860, ATP5F1A, ATG12, THEM6, NEDD1, CREBRF, KPNA4, MRPL11,
UBFD1, PPP1R12C, WDR5B, NFATC2IP, DNAAF19, AMIGO2, PRAME, MTIF3, ZSCAN2, GINS2, RPS21, UROS, TPM3, NECAP1, MED23, HIPK1, FKBP10, ATG4C, STX4, SRFBP1, AKIRIN1, DUSP10, SQSTM1, ZNF585B, PCIF1,
MEX3A, TRPT1, TMEM14B, KANTR, MASTL, NELL2, ADGRF3, SETD6, RXRB, H2AC4, SH2B2, TKFC, PRKAR2A, RWDD2B, ODAD3, SLC2A8, XDH, C4orf33, MRPL3, NCBP2AS2, COX6B1, NCDN, KDM7A, PRH1, FDPS,
COLGALT1, CLBA1, PLTP, POLR3D, RPIA, LARP1, SLC4A2, RIBC1, CAP2, ZNF774, SYCE3, SCFD2, CYP1A1, TRIO, BCL2L13, SACM1L, SGMS1, GPATCH2, PEX10, SNF8, SLFN5, TMEM102, OAZ3, IL5, SGO2,
RBL1, EP300, INPPL1, SSBP1, SH3PXD2B, ZNF256, COG1, RAET1E, SYNJ2, NCOA3, ANP32E, TSLIG3A, ZNF561, ADAP2, USP48, GNB2, TRIM27, SEC24A, PDE6D, PRKCSH, MEGF8, GID8, DNAJC14, VPS72, PPARD,
SNX11, USP22, PSMC6, OSBP, KIF22, DAXX, ECI1, REXO1, LRRC8A, RPS23, TPGS1, COPB2, CCDC78, ZCCHC17, SGK1, TM7SF3, ALG10, PFN1, RHOF, CASP9, AASDH, SDCCAG8, LSM14B, COPS8, TXN2,
MECR, PLS1, RAB24, MAPDA, HERPUD2, ASB8, EEF2K, COMMD5, DNAJC7, GPR62, KDM1B, CWC27, WDR73, ZNF181, KIAA0753, STX16-NPEPL1, RPL3L, IFT56, CCT2, PRRC2B, PPFIA3, SPAG7, ZNF655, SLC11A2, GTF2H4,
DOCK4, SAP18, CLDN12, MANF, DTNB, RIMOC1, SYNJ1, NAA35, UBE2V1, ING5, RRP12, C16orf86, FLOT1, MEF2A, ABCC5, ERLIN2, LMTK3, TBP, CYB5B, METTL18, TNFSF9, DBR1, SF3B5, GRIPAP1, PSMD10,
CDC16, RFC4, TMEM41B, SAFB2, RPL10A, MAN2C1, ETAA1, TIMM44, CCNC, SF3B3, MRPS34, RPS15, ARHGAP11B, XRCC4, NSUN4, STK24, MYBBP1A, EEFSEC, MAP3K11, DPY19L4, CELSR3
